Organism: Homo sapiens
Source: Gene Ontology annotations
Aspect: cellular component
Evidence codes: IDA direct assay

Genes annotated directly (2):
- CALCRL: part of, IDA PMID:10882736; IDA PMID:9620797
- RAMP1: part of, IDA PMID:10882736; IDA PMID:9620797

GO term: CGRP receptor complex
A transmembrane, G protein-coupled signaling receptor complex recognized by calcitonin gene-related peptides (CGRP).
Identifier: GO:1990406
Synonyms: calcitonin gene-related polypeptide receptor complex; Calcitonin-gene-related peptide receptor complex; CGRP-R complex
Parent terms: is a calcitonin family receptor complex
